Organism: Homo sapiens
Source: miEAA, miRPathDB GO Biological process mature

microRNAs (1):
hsa-miR-125b-5p

microRNA set: mannose trimming involved in glycoprotein ERAD pathway
